# PCDH9-AS2

Organism: Homo sapiens
Source: Enrichr library lncHUB lncRNA Co-Expression
Set type: genes whose expression correlates most with the named gene across public RNA-seq samples
Resource: https://amp.pharm.mssm.edu/lnchub/

Genes (100):
LEAP2, C8A, ARG1, PGLYRP2, HGFAC, CYP4F2, HPR, NR1I3, SHBG, HAO1, F11, ABCG8, C6, ARID3C, SLC38A4, CYP2C19, SERPINA11, PON3, GYS2, LPA, PXMP2, CYP4A11, C9, SPRYD4, PON1,
OIT3, CPB2, AKR1D1, MAT1A, PROZ, LCAT, SERPINA10, HSD17B13, HP, SLC25A47, RDH16, MST1, UROC1, KLKB1, CYP2C9, ITIH1, SLC22A10, SARDH, ADH4, SLCO1B1, DHODH, C8B, MBL2, ITIH4, AMBP,
PLGLB2, CFHR4, FTCD, RGPD2, GCKR, SAA4, COLEC10, AMDHD1, ANG, CIDEB, CYP4A22, F9, TDO2, ADRA1A, SLC27A5, ADH6, RGPD1, ANGPTL3, GLS2, APOF, HAMP, AFM, GDF2, STAB2, TLCD4,
GBP7, THPO, CLEC4G, LRG1, UGT2B10, ACSM5, ANGPTL6, HAAO, KDM8, CFHR3, RIDA, PLGLB1, HPX, ADH1A, MIP, TTC36, CYP2B6, INHBC, BMP10, OTC, CYP2C8, ALB, NAT2, APOA5, SLC22A1
